GO term: lactate transmembrane transporter activity
Species: Homo sapiens
Database: Gene Ontology annotations
Description: Enables the transfer of lactate from one side of a membrane to the other. Lactate is 2-hydroxypropanoate, CH3-CHOH-COOH; L(+)-lactate is formed by anaerobic glycolysis in animal tissues, and DL-lactate is found in sour milk, molasses and certain fruit juices.
Identifier: GO:0015129
Parent terms: is a monocarboxylic acid transmembrane transporter activity
Child terms with annotated genes: lactate:proton symporter activity (2)
Aspect: molecular function
Evidence codes: IBA biological aspect of ancestor; IDA direct assay; IEA electronic annotation; ISS sequence or structural similarity; TAS traceable author statement

Genes annotated directly (6):
- SLC16A1 (solute carrier family 16 member 1): enables, TAS (has target start location external side of plasma membrane; has target end location cytoplasmic side of plasma membrane) PMID:25371203; ISS (occurs in white adipocyte); IEA
- SLC16A3 (solute carrier family 16 member 3): enables, IEA
- SLC16A7 (solute carrier family 16 member 7): enables, IDA PMID:9786900; IBA; IEA
- SLC16A8 (solute carrier family 16 member 8): enables, TAS PMID:10493836; IEA
- SLC5A12 (solute carrier family 5 member 12): enables, IBA; IEA
- SLC5A8 (solute carrier family 5 member 8): enables, IEA
